Organism: Rattus norvegicus
Source: Alliance of Genome Resources disease annotations
Evidence codes: IEA electronic annotation

Associated genes (2):
- Clu (clusterin): marker via orthology, IEA based on CLU (Hsa)
- Tacstd2 (tumor-associated calcium signal transducer 2): implicated via orthology, IEA based on TACSTD2 (Hsa)

Disease: gelatinous drop-like corneal dystrophy
An epithelial and subepithelial dystrophy that is characterized by severe corneal amyloidosis leading to blindness and that has material basis in homozygous or compound heterozygous mutation in the TACSTD2 gene which encodes the monoclonal antibody-defined, tumor-associated antigen GA733-1, on chromosome 1p32.
Identifier: DOID:0060449
Synonyms: amyloid corneal dystrophy, Japanese type; CDGDL; Corneal amyloidosis; GDCD; GDLD; GELATINOUS DROPLIKE CORNEAL DYSTROPHY
Parent terms: is a autosomal recessive disease; is a epithelial and subepithelial dystrophy; is a lattice corneal dystrophy
